Organism: Homo sapiens
Source: DisGeNET, all sources
Class: Disease or Syndrome

Score 0.1 to 0.3 (3):
- HLA-DRB1 (major histocompatibility complex, class II, DR beta 1)
- IFNGR1 (interferon gamma receptor 1)
- RNF168 (ring finger protein 168)

Score below 0.1, mostly text-mined (10):
ABL1, BCL6, BCR, CCR7, FCER2, FGFR1, FH, IL2, MME, CLEC4D

Disease: Generalized enlarged lymph nodes
UMLS: C0476486
